# blood coagulation factors

Organism: Homo sapiens
Source: Harmonizome dataset GAD Gene-Disease Associations
Set type: disease
Association: gene-disease associations curated from genetic association studies
Measurement: genetic association by data aggregation from genome-wide association and other genetic association studies

disease cluster belonging to disease group hematological (Genetic Association Database)

Genes (29):
ANKRD44, GADL1, CFAP263, BNIP1, DAB1, PDE4D, NAA35, ADGRB3, ITGB6, CACNA2D1, PCLO, LAPTM4B, KAT6B, CNTN5, FLVCR1, SMIM23, CAPN13, LPCAT2, DCHS2, STXBP5, NKAIN3, LEMD1, KPNA4, ZDHHC21, ERC1,
TMEM236, NCKAP5, EYS, PROCR
